Disease: Prenatal movement abnormality
Species: Homo sapiens
Database: DisGeNET, all sources
UMLS: C1849510
Class: Finding

Score 0.1 to 0.3 (11):
- ALDH7A1 (aldehyde dehydrogenase 7 family member A1)
- HSPG2 (heparan sulfate proteoglycan 2)
- KMT2A (lysine methyltransferase 2A)
- MYH3 (myosin heavy chain 3)
- RAD21 (RAD21 cohesin complex component)
- SMC1A (structural maintenance of chromosomes 1A)
- SMC3 (structural maintenance of chromosomes 3)
- NIPBL (NIPBL cohesin loading factor)
- SETD5 (SET domain containing 5)
- HDAC8 (histone deacetylase 8)
- NALCN (sodium leak channel, non-selective)
